Organism: Rattus norvegicus
Source: miEAA, GO Annotations indirect mature

microRNAs (2):
rno-miR-124-3p, rno-miR-29b-3p

microRNA set: negative regulation of cell projection organization (GO:0031345)
